Organism: Homo sapiens
Source: DisGeNET, all sources
Class: Finding

Score 0.1 to 0.3 (12):
- CDSN (corneodesmosin)
- LSS (lanosterol synthase)
- NTRK1 (neurotrophic receptor tyrosine kinase 1)
- RPL21 (ribosomal protein L21)
- SNRPE (small nuclear ribonucleoprotein polypeptide E)
- TRPS1 (transcriptional repressor GATA binding 1)
- CLDN1 (claudin 1)
- LPAR6 (lysophosphatidic acid receptor 6)
- KRT74 (keratin 74)
- DSG4 (desmoglein 4)
- APCDD1 (APC down-regulated 1)
- LIPH (lipase H)

Disease: Hypotrichosis of the scalp
UMLS: C1873509
